Organism: Homo sapiens
Source: Gene Ontology annotations
Aspect: biological process
Evidence codes: IBA biological aspect of ancestor; IC inferred by curator; IDA direct assay; IEA electronic annotation; IMP mutant phenotype; ISS sequence or structural similarity

Genes annotated directly (5):
- ADRB2 (adrenoceptor beta 2): involved in, ISS; IEA
- ADRA2A (adrenoceptor alpha 2A): involved in, IDA PMID:10948191; IMP PMID:35245122; IBA
- ADRA2B (adrenoceptor alpha 2B): involved in, IMP PMID:11056163; IBA
- ADRB3 (adrenoceptor beta 3): involved in, IC (part of negative regulation of cardiac muscle contraction) PMID:9769330
- ADRA2C (adrenoceptor alpha 2C): involved in, IC PMID:2842764; IBA

GO term: adenylate cyclase-inhibiting adrenergic receptor signaling pathway
An adenylate cyclase-inhibiting G protein-coupled receptor signaling pathway initiated by a ligand binding to an adrenergic receptor, and ending with the regulation of a downstream cellular process.
Identifier: GO:0071881
Synonyms: adrenergic receptor, adenylate cyclase inhibiting pathway; adrenergic receptor, adenylyl cyclase inhibiting pathway
Parent terms: is a adenylate cyclase-inhibiting G protein-coupled receptor signaling pathway; is a adrenergic receptor signaling pathway
